Organism: Homo sapiens
Source: Harmonizome dataset GO Biological Process Annotations 2015 (part 2 of 2)
Set type: biological process

Genes, continued:
MAP3K2, MAP3K20, MAP3K21, MAP3K3, MAP3K4, MAP3K5, MAP3K6, MAP3K7, MAP3K8, MAP3K9, MAP4K1, MAP4K2, MAP4K5, MAPK1, MAPK10, MAPK11, MAPK12, MAPK14, MAPK15, MAPK3, MAPK7, MAPK8, MAPK8IP1, MAPK8IP2, MAPK8IP3,
MAPK9, MAPKAP1, MAPKAPK2, MAPKAPK3, MAPKAPK5, MAPRE3, MAPT, MARCHF5, MARCKSL1, MARK2, MARK4, MAS1, MATK, MAVS, MAZ, MBD2, MBD5, MBL2, MBTPS1, MBTPS2, MC1R, MC2R, MC3R, MC4R, MC5R,
MCAM, MCF2, MCF2L, MCIDAS, MCL1, MCTS1, MCU, MDFI, MDFIC, MDK, MDM2, MDM4, MECOM, MECP2, MED1, MED10, MED12, MED12L, MED13, MED14, MED16, MED17, MED21, MED24, MED25,
MED30, MED4, MED6, MEDAG, MEF2A, MEF2C, MEF2D, MEFV, MEGF8, MEIS1, MEIS2, MEIS3, MELK, MELTF, MEN1, MEOX1, MEOX2, MEPCE, MERTK, MESP1, MESP2, MET, METRN, METRNL, MFF,
MFGE8, MFNG, MGARP, MGMT, MIA3, MIB1, MIB2, MICAL2, MID1, MID1IP1, MID2, MIEF1, MIEF2, MIEN1, MIER1, MIF, MINK1, MITF, MIXL1, MKX, MLLT10, MLLT11, MLLT3, MLST8, MLX,
MLXIPL, MLYCD, MMD, MMD2, MMP1, MMP12, MMP14, MMP3, MMP9, MMS19, MNAT1, MNDA, MOAP1, MOB1B, MOB2, MOG, MORF4L2, MOS, MOSPD1, MPP7, MPV17L2, MRAP, MRAP2, MRE11, MRGPRX2,
MRPL12, MRTFA, MRTFB, MS4A2, MSGN1, MSR1, MST1R, MSTN, MSX1, MSX2, MT3, MTA1, MTA2, MTBP, MTCH1, MTCL1, MTDH, MTF1, MTF2, MTMR2, MTNR1A, MTOR, MTPN, MTSS1, MUC1,
MUC20, MUL1, MUSK, MVB12A, MVB12B, MVD, MYADM, MYB, MYBBP1A, MYBL1, MYBL2, MYC, MYCN, MYD88, MYDGF, MYF5, MYF6, MYLK, MYLK3, MYO10, MYO18A, MYO1C, MYO1F, MYO3A, MYO3B,
MYO6, MYOC, MYOCD, MYOD1, MYOG, MYORG, MYRF, MYRIP, MYSM1, MZB1, MZF1, N4BP2L2, NAA15, NAA16, NACC1, NACC2, NAMPT, NANOG, NANOS1, NANOS2, NANOS3, NAP1L1, NAP1L2, NAT14, NBN,
NCBP1, NCBP2, NCCRP1, NCF2, NCK1, NCK2, NCKAP1, NCKAP1L, NCMAP, NCOA1, NCOA2, NCOA3, NCOA4, NCOA6, NCOA7, NCOR1, NCS1, NCSTN, NDEL1, NDFIP1, NDFIP2, NDNF, NDP, NDRG1, NDRG4,
NDUFA13, NDUFS4, NECTIN2, NEDD4, NEDD4L, NEFL, NEGR1, NEK1, NEK10, NEK4, NEK5, NEK6, NELFA, NELFB, NELFCD, NELFE, NELL1, NENF, NEO1, NES, NET1, NEURL1, NEUROD1, NEUROD2, NEUROD4,
NEUROD6, NEUROG1, NEUROG2, NEUROG3, NF1, NF2, NFAM1, NFAT5, NFATC1, NFATC2, NFATC2IP, NFATC3, NFATC4, NFE2, NFE2L1, NFE2L2, NFIA, NFIB, NFIC, NFIX, NFKB1, NFKB2, NFKBIA, NFKBID, NFYA,
NFYB, NFYC, NGEF, NGF, NGFR, NHERF1, NHLH1, NHLH2, NHLRC1, NIBAN1, NID1, NIF3L1, NINJ1, NIPBL, NKAP, NKD1, NKD2, NKX2-1, NKX2-2, NKX2-3, NKX2-5, NKX2-6, NKX2-8, NKX3-1, NKX6-1,
NKX6-2, NLE1, NLGN1, NLGN2, NLGN3, NLRC4, NLRC5, NLRP1, NLRP10, NLRP12, NLRP2, NLRP3, NMB, NME1, NMT1, NMU, NOBOX, NOCT, NOD1, NOD2, NODAL, NOG, NOL11, NOL8, NOP2,
NOS1, NOS1AP, NOS2, NOS3, NOTCH1, NOTCH2, NOTCH3, NOTCH4, NOX1, NOX4, NPAS2, NPAS3, NPAS4, NPAT, NPHS1, NPM1, NPM2, NPNT, NPPA, NPPC, NPR1, NPS, NPSR1, NPTN, NPY2R,
NPY5R, NQO1, NR0B2, NR1D1, NR1D2, NR1H2, NR1H3, NR1H4, NR1I2, NR1I3, NR2C1, NR2C2, NR2E1, NR2E3, NR2F1, NR2F2, NR3C1, NR4A1, NR4A2, NR4A3, NR5A1, NR5A2, NR6A1, NRARP, NRAS,
NRCAM, NRDC, NRF1, NRG1, NRG3, NRIP1, NRK, NRL, NRP1, NRP2, NRXN1, NRXN3, NSD1, NSD2, NSF, NSMAF, NSMCE1, NSMCE2, NSMCE3, NSMCE4A, NSMF, NSUN4, NTF3, NTN1, NTN3,
NTRK1, NTRK2, NTRK3, NUB1, NUCLEOLIN, NUDT16, NUFIP1, NUMB, NUMBL, NUP62, NUPR1, NUSAP1, OBI1, OBSCN, OBSL1, OCSTAMP, ODC1, OGA, OGT, OLFM1, OLFM4, OLIG2, ONECUT1, ONECUT2, ONECUT3,
OPRD1, OPRM1, OR1A2, OR2A4, OR51E2, OSBPL7, OSBPL8, OSGIN1, OSM, OSMR, OSR1, OSR2, OSTN, OTP, OTX1, OTX2, OVOL1, OVOL2, OXCT1, OXT, OXTR, P2RX1, P2RX2, P2RX3, P2RX4,
P2RX5, P2RX7, P2RY1, P2RY11, P2RY6, PA2G4, PABPC1, PACSIN1, PACSIN3, PADI2, PAEP, PAF1, PAFAH1B1, PAFAH1B2, PAG1, PAIP1, PAK1, PAK2, PAK3, PALM, PAN3, PANX1, PAOX, PARD3, PARK7,
PARM1, PARP1, PARP16, PARP3, PASK, PATZ1, PAWR, PAX1, PAX2, PAX3, PAX4, PAX5, PAX6, PAX7, PAX8, PAX9, PAXBP1, PAXIP1, PBX1, PBX2, PBX4, PC, PCBD1, PCBD2, PCID2,
PCK2, PCNA, PCOLCE, PCOLCE2, PCSK9, PDCD1, PDCD10, PDCD1LG2, PDCD2, PDCD5, PDCD6, PDCD6IP, PDCD7, PDCL3, PDE3A, PDE4D, PDE5A, PDE6G, PDE6H, PDF, PDGFA, PDGFB, PDGFC, PDGFD, PDGFRA,
PDGFRB, PDIA3, PDIA5, PDIA6, PDLIM7, PDPK1, PDPN, PDX1, PDXP, PDZK1, PEA15, PELI1, PELI2, PELI3, PELP1, PER1, PERP, PF4, PF4V1, PFDN2, PFKFB1, PFKFB2, PFKM, PFN1, PFN2,
PGAM4, PGF, PGGT1B, PGR, PHB1, PHF1, PHF19, PHF2, PHF5A, PHF8, PHIP, PHKG2, PHLDA1, PHLDA3, PHOX2A, PHOX2B, PHPT1, PIAS1, PIAS2, PIAS3, PIAS4, PICALM, PICK1, PID1, PIDD1,
PIEZO1, PIK3AP1, PIK3CA, PIK3CB, PIK3CD, PIK3CG, PIK3R1, PIK3R2, PIK3R5, PIK3R6, PILRB, PIM2, PIN1, PINK1, PITX1, PITX2, PITX3, PIWIL2, PKD1, PKD2, PKDCC, PKHD1, PKLR, PKN1, PKN2,
PKNOX1, PKP4, PLA2G10, PLA2G1B, PLA2G2A, PLA2G5, PLA2G6, PLA2G7, PLA2R1, PLAC8, PLAG1, PLAGL1, PLAGL2, PLAUR, PLB1, PLCB1, PLCE1, PLCG1, PLCG2, PLEK, PLEKHA2, PLEKHF1, PLEKHG2, PLEKHG5, PLET1,
PLIN5, PLK1, PLK2, PLK3, PLK4, PLK5, PLPP3, PLRG1, PLSCR1, PLVAP, PLXNA3, PLXNB1, PLXNB2, PLXNB3, PMAIP1, PML, PNMA1, PNMA2, PNMA3, PNMA5, PNP, PNPLA2, PNPT1, PODXL, POLDIP3,
POLR2A, POLR2B, POLR2C, POLR2D, POLR2E, POLR2F, POLR2G, POLR2H, POLR2I, POLR2J, POLR2K, POLR2L, POMC, POPDC1, POR, POT1, POU1F1, POU2F1, POU2F2, POU2F3, POU3F1, POU3F2, POU3F3, POU4F1, POU4F2,
POU4F3, POU5F1, PPARA, PPARD, PPARG, PPARGC1A, PPARGC1B, PPBP, PPIA, PPIB, PPID, PPIE, PPIF, PPIH, PPM1A, PPM1E, PPM1F, PPP1CA, PPP1R12A, PPP1R15A, PPP1R16B, PPP1R1C, PPP1R3G, PPP1R7, PPP2CA,
PPP2R1A, PPP2R1B, PPP2R3C, PPP2R5A, PPP2R5B, PPP3CA, PPP3CB, PPP3CC, PPP3R1, PPP4R3A, PPP4R3B, PPP5C, PPRC1, PPT1, PRAME, PRAMEF1, PRAMEF15, PRAMEF16, PRAMEF17, PRAMEF2, PRAMEF22, PRAMEF6, PRDM1, PRDM16, PRDM9,
PRDX3, PREB, PRELID1, PREX1, PRG3, PRICKLE1, PRKAA1, PRKAA2, PRKACA, PRKACB, PRKACG, PRKAG1, PRKAG2, PRKAR1A, PRKAR1B, PRKAR2A, PRKAR2B, PRKCA, PRKCB, PRKCD, PRKCE, PRKCG, PRKCH, PRKCI, PRKCQ,
PRKCZ, PRKD1, PRKD2, PRKDC, PRKN, PRKRA, PRL, PRLR, PRMT2, PROK1, PROK2, PROM1, PROM2, PROP1, PROX1, PRPF19, PRPF6, PRR16, PRR5, PRR5L, PRRX1, PRRX2, PRSS2, PRTN3, PSEN1,
PSEN2, PSENEN, PSMA1, PSMA2, PSMA3, PSMA4, PSMA5, PSMA6, PSMA7, PSMA8, PSMB1, PSMB10, PSMB11, PSMB2, PSMB3, PSMB4, PSMB5, PSMB6, PSMB7, PSMB8, PSMB9, PSMC1, PSMC2, PSMC3, PSMC4,
PSMC5, PSMC6, PSMD1, PSMD10, PSMD11, PSMD12, PSMD13, PSMD14, PSMD2, PSMD3, PSMD4, PSMD5, PSMD6, PSMD7, PSMD8, PSMD9, PSME1, PSME2, PSME3, PSME4, PSMF1, PSRC1, PTEN, PTF1A, PTGDR2,
PTGER4, PTGES2, PTGFR, PTGIR, PTGIS, PTGS2, PTH, PTH1R, PTHLH, PTK2, PTK2B, PTK6, PTK7, PTN, PTP4A1, PTPA, PTPN1, PTPN11, PTPN2, PTPN23, PTPN6, PTPRC, PTPRD, PTPRJ, PTRH2,
PTX3, PURA, PUS1, PXN, PXT1, PXYLP1, PYCARD, PYDC1, PYGO1, PYM1, RAB11A, RAB12, RAB15, RAB1A, RAB1B, RAB21, RAB25, RAB27A, RAB27B, RAB2B, RAB3A, RAB3B, RAB3D, RAB3GAP1, RAB3GAP2,
RAB5A, RAB7A, RAB7B, RAB8B, RAB9A, RAC1, RAC2, RAC3, RACGAP1, RACK1, RAD23A, RAD50, RAD51, RAD51B, RAD51C, RAD9A, RAF1, RAI1, RALA, RALB, RAMP1, RAMP2, RAMP3, RAN, RANGRF,
RAP1A, RAP1B, RAP2A, RAP2B, RAP2C, RAPGEF1, RAPGEF2, RAPGEF3, RAPSN, RARA, RARB, RARG, RARRES2, RASD2, RASGEF1A, RASGRF1, RASGRF2, RASGRP1, RASGRP4, RASL10B, RASL11A, RASSF5, RASSF6, RAX, RB1,
RB1CC1, RBCK1, RBL1, RBM15, RBM20, RBM22, RBM3, RBM4, RBM5, RBMS3, RBMX, RBMXL1, RBP4, RBPJ, RBPJL, RBPMS, RC3H1, RC3H2, RCC2, RCHY1, RCOR1, RCVRN, REG1A, REG3A, REG3G,
REL, RELA, RELB, RELL2, RELN, RER1, REST, RET, RETN, RFC1, RFNG, RFX3, RFX4, RFX6, RFXANK, RFXAP, RGCC, RGMB, RGS14, RGS2, RGS6, RHEB, RHNO1, RHOA, RHOB,
RHOC, RHOD, RHOG, RHOQ, RICTOR, RIGI, RIPK1, RIPK2, RIPK3, RLF, RLN2, RMP64, RNASE10, RNASEH2B, RNASEL, RND2, RNF10, RNF111, RNF112, RNF139, RNF14, RNF146, RNF168, RNF180, RNF187,
RNF20, RNF207, RNF220, RNF31, RNF4, RNF40, RNF41, RNF6, RNF8, RNPS1, ROBO1, ROBO2, ROCK1, ROCK2, ROGDI, ROMO1, ROR2, RORA, RORC, RPA1, RPH3AL, RPRD1B, RPS15A, RPS19, RPS27A,
RPS27L, RPS3, RPS4X, RPS6, RPS6KA1, RPS6KA2, RPS6KA3, RPS6KA4, RPS6KA5, RPS6KB1, RPS6KB2, RPS9, RPTOR, RRAGA, RRAGB, RRAGC, RRAGD, RRAS2, RREB1, RRN3, RRP8, RSAD2, RSF1, RSPO1, RSPO2,
RSPO3, RSPO4, RSU1, RTF1, RTKN2, RTRAF, RUNDC3A, RUNX1, RUNX2, RUNX3, RUSC1, RUVBL2, RWDD3, RXFP2, RXFP3, RXRA, RXRB, RXRG, RYK, RYR2, S100A1, S100A10, S100A12, S100A13, S100A14,
S100A4, S100A6, S100A7, S100A8, S100A9, S100B, S1PR1, S1PR2, S1PR3, SAA1, SAFB, SALL1, SALL4, SAMD4A, SAP18, SAP30BP, SART1, SART3, SASH1, SASH3, SATB2, SAV1, SBK2, SBNO2, SCAMP5,
SCAP, SCARB1, SCARF1, SCG2, SCGB3A1, SCIMP, SCIN, SCN1B, SCN5A, SCOC, SCRIB, SCX, SCYL2, SDC1, SDC4, SDCBP, SEC14L2, SEC24A, SEC31A, SECTM1, SELE, SELP, SEMA3A, SEMA4C, SEMA4D,
SEMA5A, SEMA6D, SEMA7A, SENP1, SENP2, SEPTIN4, SERINC3, SERP1, SERPINA12, SERPINB3, SERPINB7, SERPINE1, SERPINE2, SERPINF1, SERPINF2, SERTAD1, SERTAD2, SERTAD3, SETD1A, SETD3, SETMAR, SETSIP, SETX, SEZ6, SF3B4,
SFN, SFPQ, SFRP1, SFRP2, SFRP4, SFTPD, SGIP1, SH2B1, SH2B2, SH2D1A, SH2D2A, SH2D3A, SH2D3C, SH3BGR, SH3BGRL, SH3BP2, SH3BP4, SH3D19, SH3GLB1, SH3PXD2B, SHANK1, SHANK2, SHANK3, SHARPIN, SHB,
SHC1, SHC2, SHC4, SHH, SHISA5, SHMT2, SHOC2, SHOX2, SHQ1, SIAH1, SIGLEC1, SIN3A, SIRPG, SIRT1, SIRT2, SIRT7, SIX1, SIX2, SIX3, SIX4, SIX6, SKAP1, SKAP2, SKI, SKIC8,
SKIL, SKP1, SKP2, SLA, SLA2, SLAIN2, SLAMF1, SLC11A1, SLC1A3, SLC20A1, SLC24A2, SLC25A27, SLC25A33, SLC25A5, SLC26A6, SLC27A1, SLC30A2, SLC30A8, SLC30A9, SLC34A1, SLC35B2, SLC35F6, SLC35H1, SLC38A9, SLC39A5,
SLC40A1, SLC44A2, SLC44A4, SLC51B, SLC6A4, SLC9A1, SLIT2, SLN, SMAD1, SMAD2, SMAD3, SMAD4, SMAD5, SMAD7, SMAD9, SMAP1, SMARCA1, SMARCA2, SMARCA4, SMARCAD1, SMARCB1, SMARCC1, SMARCC2, SMARCD1, SMARCD3,
SMC5, SMO, SMOC1, SMOC2, SMPD1, SMURF1, SMURF2, SMYD1, SMYD3, SNAI1, SNAI2, SNAP25, SNAP47, SNCA, SNF8, SNRNP70, SNW1, SNX3, SNX33, SNX4, SNX9, SOAT1, SOCS2, SOCS3, SOCS4,
SOCS5, SOD1, SOD2, SOHLH1, SORBS1, SORBS3, SORL1, SOS1, SOS2, SOST, SOX10, SOX11, SOX12, SOX15, SOX17, SOX18, SOX2, SOX4, SOX5, SOX6, SOX7, SOX8, SOX9, SP1, SP100,
SP3, SP6, SP7, SPACA3, SPAG8, SPAG9, SPARC, SPAST, SPDEF, SPDYA, SPEN, SPHK1, SPHK2, SPI1, SPIC, SPIDR, SPIN1, SPIRE1, SPIRE2, SPOCK2, SPOP, SPP1, SPRED1, SPRED2, SPRTN,
SPRY2, SPTA1, SQSTM1, SRC, SRCIN1, SREBF1, SREBF2, SRF, SRGAP2C, SRI, SRPK1, SRPK2, SRPRA, SRPRB, SRPX, SRPX2, SRSF6, SRY, SS18, SS18L1, SSBP3, SSR1, SSRP1, SSTR4, SSTR5,
ST8SIA1, STAM, STAMBP, STAP1, STAR, STARD10, STAT1, STAT3, STAT4, STAT5A, STAT5B, STAT6, STAU1, STC1, STEAP3, STIL, STIM1, STIM2, STING1, STK11, STK16, STK17A, STK17B, STK25, STK3,
STK36, STK4, STMN1, STMN2, STN1, STOML2, STRA13, STRA6, STRADA, STRADB, STUB1, STX18, STX1A, STX1B, STX3, STX4, STXBP1, STXBP4, STXBP5, STXBP5L, SUB1, SUCO, SUDS3, SULF1, SULF2,
SULT1E1, SUMO1, SUMO2, SUMO3, SUN2, SUPT16H, SUPT3H, SUPT4H1, SUPT5H, SUPT6H, SUPV3L1, SURF4, SUZ12, SVIL, SVIP, SYCE3, SYDE1, SYK, SYMPK, SYNDIG1, SYNE2, SYNJ1, SYNJ2BP, SYNPO, SYT1,
SYT3, SYT7, SYT9, SYTL4, SYVN1, TAAR1, TAAR2, TAAR5, TAAR6, TAAR8, TAB1, TAB2, TAB3, TAC1, TACR1, TACR2, TACSTD2, TADA3, TAF1, TAF11, TAF15, TAF1L, TAF2, TAF4, TAF7,
TAF8, TAF9, TAF9B, TAL1, TAOK1, TAOK2, TAOK3, TARBP2, TARDBP, TAS1R2, TAS2R13, TASP1, TATDN2, TBC1D10A, TBC1D20, TBC1D5, TBC1D7, TBC1D8, TBK1, TBL1X, TBL1XR1, TBP, TBR1, TBX1, TBX18,
TBX19, TBX2, TBX20, TBX21, TBX3, TBX5, TBX6, TBXT, TCAF1, TCAF2, TCEA1, TCEA2, TCF12, TCF21, TCF3, TCF4, TCF7L1, TCF7L2, TCIRG1, TEAD2, TEAD3, TEF, TEK, TENM1, TENM3,
TENM4, TERF2, TERF2IP, TERT, TESC, TESPA1, TET1, TET2, TET3, TFAM, TFAP2A, TFAP2B, TFAP2C, TFAP2D, TFAP2E, TFAP4, TFB2M, TFDP1, TFDP2, TFE3, TFEB, TFF2, TFG, TFPT, TGFA,
TGFB1, TGFB1I1, TGFB2, TGFB3, TGFBR1, TGFBR2, TGFBR3, TGIF1, TGM2, THBS1, THBS2, THBS4, THOC1, THOC5, THPO, THRA, THRAP3, THRB, THY1, TIAL1, TIAM1, TIAM2, TICAM1, TIGAR, TIMP1,
TIMP2, TINF2, TIPIN, TIRAP, TLE5, TLE6, TLN1, TLR1, TLR2, TLR3, TLR4, TLR5, TLR6, TLR7, TLR8, TLR9, TLX1, TMED4, TMED9, TMEM100, TMEM101, TMEM102, TMEM161A, TMEM198, TMEM250,
TMEM59, TMEM64, TMEM9B, TMF1, TMIGD2, TMOD2, TMOD3, TMPRSS2, TNC, TNF, TNFAIP1, TNFAIP3, TNFAIP6, TNFRSF10A, TNFRSF10B, TNFRSF11A, TNFRSF12A, TNFRSF13C, TNFRSF14, TNFRSF19, TNFRSF1A, TNFRSF1B, TNFRSF4, TNFRSF8, TNFSF10,
TNFSF11, TNFSF13, TNFSF13B, TNFSF14, TNFSF15, TNFSF4, TNFSF8, TNFSF9, TNIK, TNIP1, TNIP2, TNK2, TNKS, TNKS2, TNNI2, TNR, TNRC6B, TNRC6C, TNS3, TOB1, TOLLIP, TOM1L1, TOP2A, TOPORS, TOR1A,
TOX3, TP53, TP53BP1, TP53BP2, TP53INP1, TP53INP2, TP63, TP73, TPD52, TPD52L1, TPH1, TPM1, TPP1, TPPP, TPR, TPX2, TRA2B, TRADD, TRAF2, TRAF3IP2, TRAF4, TRAF5, TRAF6, TRAF7, TRAT1,
TRDN, TREM2, TRERF1, TRH, TRIAP1, TRIB1, TRIB2, TRIB3, TRIM11, TRIM13, TRIM15, TRIM16, TRIM21, TRIM22, TRIM24, TRIM25, TRIM27, TRIM28, TRIM32, TRIM35, TRIM38, TRIM39, TRIM5, TRIM62, TRIM67,
TRIM71, TRIM8, TRIO, TRIOBP, TRIP4, TRIP6, TRPC1, TRPC3, TRPC6, TRPM4, TRPS1, TRPV2, TRPV3, TRPV4, TSC1, TSC2, TSC22D1, TSG101, TSHR, TSHZ3, TSPAN1, TSPAN14, TSPAN31, TSPAN5, TSPAN6,
TSPO, TSPYL2, TSPYL5, TTC5, TTK, TTLL6, TUB, TULP1, TWF2, TWIST1, TWIST2, TWSG1, TXK, TXN, TXNIP, TYRP1, U2AF2, UACA, UBA52, UBB, UBC, UBD, UBE2A, UBE2B, UBE2C,
UBE2D1, UBE2E1, UBE2E2, UBE2I, UBE2L3, UBE2M, UBE2N, UBE2O, UBE2S, UBE2V2, UBE3A, UBR5, UBTF, UCN, UCN3, UCP2, UFL1, UHMK1, UHRF1, UHRF2, UIMC1, ULK1, ULK3, UNC119, UNC13A,
UNC13B, UNC13D, UNC5A, UNC5B, UNC5C, UNC5CL, UPF3A, UPF3B, UQCC1, UQCC2, USF1, USF2, USP16, USP17L2, USP19, USP2, USP21, USP22, USP34, USP47, USP5, UTF1, UTP11, UTP15, UTRN,
UTS2, UTS2R, UVRAG, VAMP2, VAMP3, VAMP7, VAMP8, VANGL2, VAPA, VAPB, VASH2, VASP, VAV1, VAV2, VAV3, VCAM1, VCP, VDR, VEGFA, VEGFB, VEGFC, VEGFD, VGLL2, VHL, VIL1,
VIP, VIPR1, VIPR2, VIT, VLDLR, VNN1, VPS28, VPS37B, VPS4A, VPS4B, VRK3, VSIR, VSX2, VTCN1, VTN, VWC2, VWC2L, VWCE, WAC, WAPL, WAS, WASF1, WASF2, WASF3, WASHC1,
WASL, WBP2, WDFY3, WDR48, WDR5, WDR77, WFS1, WHAMM, WIF1, WIPI1, WIZ, WLS, WNK2, WNK3, WNT1, WNT10B, WNT11, WNT16, WNT2, WNT2B, WNT3, WNT3A, WNT4, WNT5A, WNT5B,
WNT6, WNT7A, WNT7B, WNT8A, WNT8B, WNT9A, WRAP53, WT1, WTIP, WWC1, WWOX, WWTR1, XBP1, XCL1, XDH, XIAP, XPO5, XRCC2, XRCC3, XRCC4, XRCC5, XRCC6, YAF2, YAP1, YBX1,
YBX3, YEATS4, YES1, YIF1A, YTHDC2, YWHAB, YWHAE, YWHAG, YWHAH, YWHAQ, YWHAZ, ZAP70, ZBED3, ZBP1, ZBTB1, ZBTB16, ZBTB17, ZBTB38, ZBTB46, ZC3H12A, ZC3H8, ZC3HAV1, ZDHHC13, ZDHHC17, ZEB1,
ZEB2, ZFAND2A, ZFAT, ZFP36, ZFP36L2, ZFP64, ZFP90, ZFP91, ZFPM1, ZFPM2, ZHX3, ZIC1, ZIC2, ZIC3, ZKSCAN3, ZMAT3, ZMIZ1, ZMIZ2, ZNF148, ZNF16, ZNF205, ZNF268, ZNF281, ZNF287, ZNF292,
ZNF326, ZNF335, ZNF346, ZNF384, ZNF385A, ZNF398, ZNF423, ZNF462, ZNF488, ZNF496, ZNF516, ZNF580, ZNF622, ZNF639, ZNF703, ZNF711, ZNF746, ZNF750, ZP3, ZP4, ZPR1, ZRANB1, ZSCAN21, ZSWIM2, ZXDA,
ZXDC

Gene list: positive regulation of cellular process
Any process that activates or increases the frequency, rate or extent of a cellular process, any of those that are carried out at the cellular level, but are not necessarily restricted to a single cell. For example, cell communication occurs among more than one cell, but occurs at the cellular level. (Gene Ontology, GO_0048522)
Link: http://amigo.geneontology.org/amigo/term/GO:0048522
